Organism: Mus musculus
Source: Gene Ontology annotations
Aspect: biological process
Evidence codes: IMP mutant phenotype

Genes annotated directly (1):
- P2rx7 (purinergic receptor P2X, ligand-gated ion channel, 7): acts upstream of or within, IMP (positively regulates lymphocyte apoptotic process) PMID:16493071

Further genes annotated to more specific terms (20):
Wnt5a, Tgfb2, Perp, Fnip1, Il10, Nfkbid, Siglec1, Pdcd7, Cd47, Bax, Ccl5, Prelid1, Ido1, Bbc3, Trp53, Myc, Adam8, Zc3h8, Cd274, Cd24a

GO term: positive regulation of lymphocyte apoptotic process
Any process that activates or increases the frequency, rate or extent of lymphocyte death by apoptotic process.
Identifier: GO:0070230
Synonyms: up regulation of lymphocyte apoptosis; up-regulation of lymphocyte apoptosis; upregulation of lymphocyte apoptosis
Parent terms: is a regulation of lymphocyte apoptotic process; is a positive regulation of leukocyte apoptotic process
Regulates: positively regulates lymphocyte apoptotic process
Child terms with annotated genes: positive regulation of B cell apoptotic process (5); positive regulation of T cell apoptotic process (15)
